PD224610
Homo sapiens, Probes & Drugs

Targets (9):
- CCNA2 (cyclin A2): biochemical pActivity 5.45
- CCNH (cyclin H): biochemical pActivity 6.79
- CCNK (cyclin K): biochemical pActivity 7.03
- CCNT1 (cyclin T1): biochemical pActivity 6.77
- CDK12 (cyclin dependent kinase 12): biochemical pActivity 7.03
- CDK13 (cyclin dependent kinase 13): biochemical pActivity 6.91
- CDK2 (cyclin dependent kinase 2): biochemical pActivity 5.45
- CDK7 (cyclin dependent kinase 7): biochemical pActivity 6.79
- CDK9 (cyclin dependent kinase 9): biochemical pActivity 6.77
